Organism: Rattus norvegicus
Source: Alliance of Genome Resources disease annotations
Evidence codes: IEA electronic annotation

Associated genes (33):
- Acod1 (aconitate decarboxylase 1): marker via orthology, IEA based on ACOD1 (Hsa)
- Ccnd1 (cyclin D1): implicated via orthology, IEA based on CCND1 (Hsa)
- Cdc73 (cell division cycle 73): marker via orthology, IEA based on CDC73 (Hsa)
- Cdkn2a (cyclin-dependent kinase inhibitor 2A): implicated via orthology, IEA based on CDKN2A (Hsa)
- Cdkn2b (cyclin-dependent kinase inhibitor 2B): implicated via orthology, IEA based on CDKN2A (Hsa)
- Cttn (cortactin): implicated via orthology, IEA based on CTTN (Hsa)
- Cyp2c24 (cytochrome P450, family 2, subfamily c, polypeptide 24): implicated via orthology, IEA based on CYP2C19 (Hsa), CYP2C9 (Hsa)
- Cyp2c55 (cytochrome P450, family 2, subfamily c, polypeptide 55): implicated via orthology, IEA based on CYP2C19 (Hsa), CYP2C9 (Hsa)
- Cyp2c6 (cytochrome P450, family 2, subfamily C, polypeptide 6): implicated via orthology, IEA based on CYP2C19 (Hsa)
- Cyp2c66 (cytochrome P450, family 2, subfamily c, polypeptide 66): implicated via orthology, IEA based on CYP2C19 (Hsa), CYP2C9 (Hsa)
- Cyp2d2 (cytochrome P450, family 2, subfamily d, polypeptide 2): implicated via orthology, IEA based on CYP2D6 (Hsa)
- Cyp2d3 (cytochrome P450, family 2, subfamily d, polypeptide 3): implicated via orthology, IEA based on CYP2D6 (Hsa)
- Cyp2d4 (cytochrome P450, family 2, subfamily d, polypeptide 4): implicated via orthology, IEA based on CYP2D6 (Hsa)
- Cyp2d5 (cytochrome P450, family 2, subfamily d, polypeptide 5): implicated via orthology, IEA based on CYP2D6 (Hsa)
- Ddr2 (discoidin domain receptor tyrosine kinase 2): marker via orthology, IEA based on DDR2 (Hsa)
- Dnmt3b (DNA methyltransferase 3 beta): implicated via orthology, IEA based on DNMT3B (Hsa)
- Erbb2 (erb-b2 receptor tyrosine kinase 2): marker via orthology, IEA based on ERBB2 (Hsa)
- Erbb4 (erb-b2 receptor tyrosine kinase 4): marker via orthology, IEA based on ERBB4 (Hsa)
- Fancb (FA complementation group B): implicated via orthology, IEA based on FANCB (Hsa)
- Fgfr4 (fibroblast growth factor receptor 4): implicated via orthology, IEA based on FGFR4 (Hsa)
- Il2 (interleukin 2): implicated via orthology, IEA based on IL2 (Hsa)
- Ing1 (inhibitor of growth family, member 1): implicated via orthology, IEA based on ING1 (Hsa)
- Junb (JunB proto-oncogene, AP-1 transcription factor subunit): implicated via orthology, IEA based on JUNB (Hsa)
- Mir155 (microRNA 155): marker via orthology, IEA based on MIR155 (Hsa)
- Mir494 (microRNA 494): implicated via orthology, IEA based on MIR494 (Hsa)
- Ogg1 (8-oxoguanine DNA glycosylase): implicated via orthology, IEA based on OGG1 (Hsa) | marker via orthology, IEA based on OGG1 (Hsa)
- Ptpn13 (protein tyrosine phosphatase, non-receptor type 13): implicated via orthology, IEA based on PTPN13 (Hsa)
- Serpine1 (serpin family E member 1): marker via orthology, IEA based on SERPINE1 (Hsa)
- Spink5 (serine peptidase inhibitor, Kazal type 5): marker via orthology, IEA based on SPINK5 (Hsa)
- Stat3 (signal transducer and activator of transcription 3): implicated via orthology, IEA based on STAT3 (Hsa)
- Tnfrsf10b (TNF receptor superfamily member 10b): implicated via orthology, IEA based on TNFRSF10A (Hsa), TNFRSF10B (Hsa)
- Wrap53 (WD repeat containing, antisense to TP53): marker via orthology, IEA based on WRAP53 (Hsa)
- Xpc (XPC complex subunit, DNA damage recognition and repair factor): implicated via orthology, IEA based on XPC (Hsa)

Further genes annotated to more specific terms (38):
Ada, Adipoq, Bcl2, Birc2, Brinp3, Cav2, Cdkn1a, Erbb3, Fancc, Fancf, Fancg, Fanci, Fancl, Fancm, Fos, Fosb, Fosl1, Fosl2, Fubp1, Gja1, Hgf, Ifng, Il10, Il1rl1, Il33,
Jak3, Jun, Jund, Map2k4, Met, Mmp9, Mtus1, Slc1a5, Slc3a2, Slc7a11, Slc7a5, Sox2, Tp53

Disease: head and neck squamous cell carcinoma
A head and neck carcinoma that has material basis in squamous cells that line the moist, mucosal surfaces inside the head and neck.
Identifier: DOID:5520
Synonyms: carcinoma of the head and neck; HNSCC; SQUAMOUS CELL CARCINOMA, HEAD AND NECK, SOMATIC; squamous cell carcinoma of the head and neck; squamous cell carcinomas of head and neck; TNFRSF10B-related condition
Parent terms: is a head and neck carcinoma; is a squamous cell carcinoma
Child terms with annotated genes: tongue squamous cell carcinoma (43)
